Organism: Homo sapiens
Source: TFLink, small-scale evidence

Targets (1):
- SERPINE1 (serpin family E member 1): inferred by curator [TRRUST]; PMID 22198637, 29087512

Transcription factor: ARNTL2 (basic helix-loop-helix ARNT like 2)
